Organism: Homo sapiens
Source: Probes & Drugs

Targets (5):
- ALDH1A1 (aldehyde dehydrogenase 1 family member A1): biochemical pActivity 4.85
- AMPC: biochemical pActivity 4.0
- KMT2A (lysine methyltransferase 2A): biochemical pActivity 5.15
- MEN1 (menin 1): biochemical pActivity 5.15
- TSHR (thyroid stimulating hormone receptor): biochemical pActivity 4.5

Compound: WAY-333157
